cysteinyl-tRNA aminoacylation
Candida tropicalis MYA-3404, Gene Ontology annotations

The process of coupling L-cysteine to cysteinyl-tRNA, catalyzed by cysteinyl-tRNA synthetase. A cysteinyl-tRNA synthetase is a class-I synthetase. The activated amino acid is transferred to the 2'-OH group of a cysteine-accepting tRNA. The 2'-O-aminoacyl-tRNA will ultimately migrate to the 3' position via transesterification.

Identifier: GO:0006423
Parent terms: is a tRNA aminoacylation for protein translation
Aspect: biological process
Evidence codes: IEA electronic annotation

Genes annotated directly (1):
- CTRG_03581 (cysteine--tRNA ligase): acts upstream of or within, IEA
